Relations of Homo sapiens ABHD14B in MSigDB transcription factor motif sets, through Pathway Commons

ABHD14B has its expression controlled by NRF1.